Organism: Homo sapiens
Source: Harmonizome dataset GeneSigDB Published Gene Signatures
Set type: PubMedID
Association: gene-PubMedID associations by PubMedID of publication reporting gene signature
Measurement: association by data aggregation

Genes (13):
- ITGB8 (integrin subunit beta 8)
- VTN (vitronectin)
- MMP11 (matrix metallopeptidase 11)
- CCND2 (cyclin D2)
- ITGB7 (integrin subunit beta 7)
- MMP16 (matrix metallopeptidase 16)
- IL13 (interleukin 13)
- CDH5 (cadherin 5)
- CCND3 (cyclin D3)
- IL6 (interleukin 6)
- COL6A2 (collagen type VI alpha 2 chain)
- COL11A1 (collagen type XI alpha 1 chain)
- IFNG (interferon gamma)

Gene list: 12632483-Table1
Study: PMID:12632483
Link: http://genesigdb.org/genesigdb/signaturedetail.jsp?signatureId=12632483-Table1
